autosomal recessive nonsyndromic hearing loss 74
Homo sapiens, GenCC gene-disease validity submissions

Identifier: MONDO:0013386

Genes (1):
- MSRB3 (methionine sulfoxide reductase B3): moderate (autosomal recessive, Ambry Genetics); strong (autosomal recessive, Labcorp Genetics (formerly Invitae)) PMID:250970 PMID:21185009; strong (autosomal recessive, G2P) PMID:21185009; strong (autosomal recessive, PanelApp Australia) PMID:19650862 PMID:21185009
